# aryl-aldehyde oxidase activity

Organism: Macaca mulatta
Source: Gene Ontology annotations
Aspect: molecular function
Evidence codes: IEA electronic annotation

Catalysis of the reaction: an aromatic aldehyde + O2 + H2O = an aromatic carboxylate + H2O2 + H+.

Genes annotated directly (1):
- AOX1 (aldehyde oxidase 1): enables, IEA

Identifier: GO:0018488
Parent terms: is a aldehyde oxidase activity
